Disease: Early-onset posterior subcapsular cataract
Species: Homo sapiens
Database: Orphanet rare diseases and associated genes
Identifier: ORPHA:441447
Parent terms: is a Early-onset partial cataract

Associated genes (5):
- LEMD2 (LEM domain nuclear envelope protein 2): disease-causing germline mutation(s), PMID:26788539
- UNC45B (unc-45 myosin chaperone B): disease-causing germline mutation(s), PMID:24549050
- EPHA2 (EPH receptor A2): disease-causing germline mutation(s), PMID:24014202
- CHMP4B (charged multivesicular body protein 4B): disease-causing germline mutation(s) (gain of function), PMID:17701905
- CRYBB2 (crystallin beta B2): disease-causing germline mutation(s), PMID:21245961
